GO term: heterotypic cell-cell adhesion
Species: Gallus gallus
Database: Gene Ontology annotations
Description: The attachment of a cell to a cell of a different type via adhesion molecules.
Identifier: GO:0034113
Parent terms: is a cell-cell adhesion
Child terms with annotated genes: bundle of His cell-Purkinje myocyte adhesion involved in cell communication (5)
Aspect: biological process
Evidence codes: IBA biological aspect of ancestor; IEA electronic annotation

Genes annotated directly (1):
- CD200 (CD200 molecule): involved in, IBA; IEA

Genes annotated directly: involved in, IEA (13):
- THY1 (Thy-1 cell surface antigen)
- ITGB1 (integrin subunit beta 1)
- ITGB2 (integrin subunit beta 2)
- ITGA4 (integrin subunit alpha 4)
- GLDN (gliomedin)
- ITGA7 (integrin subunit alpha 7)
- ITGAV (integrin subunit alpha V)
- LOC107049666 (integrin beta-7-like)
- ITGB3 (integrin subunit beta 3)
- PARVA (parvin alpha)
- A0A8V0ZI40
- ITGA2B (integrin subunit alpha 2b)
- JAM3 (junctional adhesion molecule 3)

Genes annotated directly: involved in, IBA (7):
CD200L, MADCAM1, CD2, LOC396098, LOC100857714, LOC770026, SLAMF1

Further genes annotated to more specific terms (5):
CTNNA3 DSG2 DSP JUP PKP2
